translation-1 iModulon
Sulfolobus acidocaldarius DSM 639, iModulonDB, dataset modulome

Category: Other Functional
Method: independent component analysis of an RNA expression compendium
Expression variance explained: 0.97%

Member genes:
- cdc6-3 (SACI_RS00005): ORC1-type DNA replication protein 3 (AAA family ATPase) [Replication, recombination and repair]
- nurA (SACI_RS00225): DNA double-strand break repair nuclease NurA [Function unknown]
- Saci_0079 (SACI_RS00365): AIR synthase [Post-translational modification, protein turnover,and chaperones]
- rps13 (SACI_RS00370): 30S ribosomal protein S13 [Translation, ribosomal structure and biogenesis]
- rps4 (SACI_RS00375): 30S ribosomal protein S4 [Translation, ribosomal structure and biogenesis]
- rocA1 (SACI_RS00790): aldehyde dehydrogenase family protein [Energy production and conversion]
- aptA (SACI_RS00865): transketolase [Carbohydrate transport and metabolism]
- aptB (SACI_RS00870): transketolase family protein [Carbohydrate transport and metabolism]
- tyrA (SACI_RS00875): chorismate mutase [Amino acid transport and metabolism]
- aroB (SACI_RS00885): 3-dehydroquinate synthase [Amino acid transport and metabolism]
- aroE (SACI_RS00890): shikimate dehydrogenase [Amino acid transport and metabolism]
- aroC (SACI_RS00895): chorismate synthase [Amino acid transport and metabolism]
- aroK (SACI_RS00900): shikimate kinase [Amino acid transport and metabolism]
- Saci_0236 (SACI_RS01145): hypothetical protein
- Saci_0249 (SACI_RS01215): alanine--glyoxylate aminotransferase family protein [Amino acid transport and metabolism]
- Saci_0261 (SACI_RS01270): Acetyl-CoA/propionyl-CoA carboxylase subunit beta (E1 beta) [Lipid transport and metabolism]
- rbsK (SACI_RS01325): bifunctional hydroxymethylpyrimidine kinase/phosphomethylpyrimidine kinase [Carbohydrate transport and metabolism]
- pdxK (SACI_RS01330): bifunctional hydroxymethylpyrimidine kinase/phosphomethylpyrimidine kinase [Coenzyme transport and metabolism]
- lipA (SACI_RS01510): lipoyl synthase [Coenzyme transport and metabolism]
- lipM_1 (SACI_RS01515): lipoate--protein ligase family protein [Coenzyme transport and metabolism]
- apc4_1 (SACI_RS01800): hydantoinase B/oxoprolinase family protein [Amino acid transport and metabolism]
- Saci_0374 (SACI_RS01830): radical SAM/SPASM domain-containing protein [Function unknown]
- Saci_0382 (SACI_RS01870): hypothetical protein
- mctP_1 (SACI_RS01875): sodium/proline:solute symporter [Amino acid transport and metabolism]
- cbiL (SACI_RS01935): cobalt-factor II C(20)-methyltransferase [Coenzyme transport and metabolism]
- Saci_0474 (SACI_RS02285): phosphoadenosine phosphosulfate reductase family protein [Energy production and conversion]
- Saci_0479 (SACI_RS02315): hypothetical protein
- Saci_0481 (SACI_RS02325): hypothetical protein
- Saci_0505 (SACI_RS02435): hypothetical protein
- Saci_0527 (SACI_RS02530): hypothetical protein
- SACI_RS11800: hypothetical protein
- rpl15 (SACI_RS02730): 50S ribosomal protein L15 [Translation, ribosomal structure and biogenesis]
- rpl30 (SACI_RS02735): 50S ribosomal protein L30 [Translation, ribosomal structure and biogenesis]
- rps5 (SACI_RS02740): 30S ribosomal protein S5 [Translation, ribosomal structure and biogenesis]
- rpl18 (SACI_RS02745): 50S ribosomal protein L18 [Translation, ribosomal structure and biogenesis]
- rpl19e (SACI_RS02750): 50S ribosomal protein L19e [Translation, ribosomal structure and biogenesis]
- rpl32e (SACI_RS02755): 50S ribosomal protein L32e [Translation, ribosomal structure and biogenesis]
- rpl6 (SACI_RS02760): 50S ribosomal protein L6 [Translation, ribosomal structure and biogenesis]
- rps8 (SACI_RS02765): 30S ribosomal protein S8 [Translation, ribosomal structure and biogenesis]
- rps14 (SACI_RS11545): 30S ribosomal protein S14 [Translation, ribosomal structure and biogenesis]
- rpl5 (SACI_RS02770): 50S ribosomal protein L5 [Translation, ribosomal structure and biogenesis]
- rps4e (SACI_RS02775): 30S ribosomal protein S4e [Translation, ribosomal structure and biogenesis]
- rpl24 (SACI_RS02780): 50S ribosomal protein L24 [Translation, ribosomal structure and biogenesis]
- rpl14 (SACI_RS02785): 50S ribosomal protein L14 [Translation, ribosomal structure and biogenesis]
- rps17 (SACI_RS02790): 30S ribosomal protein S17 [Translation, ribosomal structure and biogenesis]
- Saci_0589 (SACI_RS02795): ribonuclease P protein subunit [Translation, ribosomal structure and biogenesis]
- rpl29 (SACI_RS02800): 50S ribosomal protein L29 [Translation, ribosomal structure and biogenesis]
- Saci_0625 (SACI_RS02975): DNA-directed RNA polymerase subunit F [Transcription]
- SACI_RS11555: putative integrase
- Saci_0630 (SACI_RS02995): hypothetical protein
- Saci_0653 (SACI_RS03110): tRNA methyltransferase [Translation, ribosomal structure and biogenesis]
- lysW (SACI_RS03600): Alpha-aminoadipate/glutamate carrier protein LysW [Amino acid transport and metabolism]
- Saci_0774 (SACI_RS03705): hypothetical protein
- fen1 (SACI_RS03710): flap endonuclease-1 [Replication, recombination and repair]
- SACI_RS11590: hypothetical protein
- Saci_0816 (SACI_RS03905): hypothetical protein
- moaC (SACI_RS04325): cyclic pyranopterin monophosphate synthase MoaC [Coenzyme transport and metabolism]
- Saci_0974 (SACI_RS04655): PqqD family protein [Coenzyme transport and metabolism]
- SACI_RS11630: integrase [Function unknown]
- ppm1 (SACI_RS04825): polyprenol monophosphomannose synthase [Cell wall/membrane/envelope biogenesis]
- Saci_1028 (SACI_RS04910): acetyl ornithine aminotransferase family protein [Amino acid transport and metabolism]
- Saci_1029 (SACI_RS04915): hypothetical protein
- Saci_1038 (SACI_RS04960): ABC transporter substrate-binding protein [Amino acid transport and metabolism]
- Saci_1074 (SACI_RS05130): hypothetical protein
- SACI_RS11920: hypothetical protein
- Saci_1232 (SACI_RS05875): glucose 1-dehydrogenase [Lipid transport and metabolism]
- Saci_1269 (SACI_RS06060): Carbonic anhydrase (CA) [Inorganic ion transport and metabolism]
- SACI_RS11850: hypothetical protein [Function unknown]
- Saci_1298 (SACI_RS06205): LOG family protein [Function unknown]
- albA2 (SACI_RS06315): DNA/RNA-binding protein Alba-2 [Transcription]
- Saci_1354 (SACI_RS06475): hypothetical protein
- Saci_1442 (SACI_RS06890): hypothetical protein
- Saci_1445 (SACI_RS06905): hypothetical protein
- Saci_1567 (SACI_RS07470): hypothetical protein [Energy production and conversion]
- speH_2 (SACI_RS07475): adenosylmethionine decarboxylase [Amino acid transport and metabolism]
- Saci_1569 (SACI_RS07480): DUF211 domain-containing protein [Function unknown]
- ttuA_2 (SACI_RS07485): TIGR00269 family protein [Cell cycle control, cell division, chromosome partitioning]
- hisF (SACI_RS07525): imidazole glycerol phosphate synthase subunit HisF [Amino acid transport and metabolism]
- hisD (SACI_RS07530): histidinol dehydrogenase [Amino acid transport and metabolism]
- hisI (SACI_RS07545): phosphoribosyl-AMP cyclohydrolase [Amino acid transport and metabolism]
- Saci_1653 (SACI_RS07885): hypothetical protein
- xpb2 (SACI_RS07905): DEAD/DEAH box helicase family protein, archaeal nucleotide excision repair protein [Transcription]
- ypwA (SACI_RS07925): carboxypeptidase M32 [Post-translational modification, protein turnover,and chaperones]
- Saci_1671 (SACI_RS07975): hypothetical protein
- soxE_1 (SACI_RS08350): sulfocyanin [Energy production and conversion]
- Saci_1753 (SACI_RS08380): hypothetical protein
- paaX (SACI_RS08490): transcriptional regulator PaaX [Transcription]
- Saci_1800 (SACI_RS08620): ABC transporter permease [Defense mechanisms]
- ytrA (SACI_RS08880): GntR family transcriptional regulator [Transcription]
- Saci_1863 (SACI_RS08950): hypothetical protein
- Saci_1868 (SACI_RS08985): hypothetical protein
- Saci_1895 (SACI_RS09120): clan AA aspartic protease, part of CRISPR/Cas system, Sulfolobus-specific Type III
- Saci_1926 (SACI_RS09290): hypothetical protein [Cell wall/membrane/envelope biogenesis]
- SACI_RS11725: hypothetical protein
- norW_2 (SACI_RS09330): FAD-dependent oxidoreductase [Energy production and conversion]
- ydaP (SACI_RS09335): pyruvate oxidase [Amino acid transport and metabolism]
- D-KDXD_2 (SACI_RS09355): 2-keto-deoxy-D-xylonate/(L-/D-)arabinoate dehydratase [Carbohydrate transport and metabolism]
- satP (SACI_RS09385): hypothetical protein [Function unknown]
- SACI_RS09405: hypothetical protein
- SACI_RS11990: type II toxin-antitoxin system VapC family toxin
- lcfB_1 (SACI_RS09500): AMP-binding protein [Lipid transport and metabolism]
- gci (SACI_RS09505): mandelate racemase/muconate lactonizing enzyme family protein [Cell wall/membrane/envelope biogenesis]
- Saci_1968 (SACI_RS09510): thiolase family protein [Lipid transport and metabolism]
- Saci_1969 (SACI_RS09515): hypothetical protein [Function unknown]
- SACI_RS09540: hypothetical protein
- Saci_1979 (SACI_RS09570): helix-turn-helix domain-containing protein [Transcription]
- Saci_1987 (SACI_RS09610): CRISPR-associated DxTHG motif protein [Replication, recombination and repair]
- Saci_1992 (SACI_RS09635): winged helix-turn-helix transcriptional regulator, CRISPR-Cas associated [Transcription]
- tmk_2 (SACI_RS09755): dTMP kinase [Nucleotide transport and metabolism]
- Saci_2021 (SACI_RS09765): hypothetical protein [Function unknown]
- Saci_2031 (SACI_RS09820): carbon monoxide dehydrogenase subunit G [Energy production and conversion]
- Saci_2047 (SACI_RS09900): hypothetical protein
- Saci_2054 (SACI_RS09930): hypothetical protein
- Saci_2069 (SACI_RS10005): metal-sulfur cluster assembly factor [Function unknown]
- Saci_2124 (SACI_RS10270): amidohydrolase [Function unknown]
- SACI_RS10430: hypothetical protein
- dpo2 (SACI_RS10435): DNA polymerase elongation subunit (family B), DNA polymerase II [Replication, recombination and repair]
- Saci_2210 (SACI_RS10685): Zn-ribbon domain-containing OB-fold protein [Function unknown]
- mmgC_3 (SACI_RS10800): acyl-CoA dehydrogenase [Lipid transport and metabolism]
- Saci_2237 (SACI_RS10815): hypothetical protein
- Saci_2329 (SACI_RS11270): hypothetical protein
- nac (SACI_RS11420): nascent polypeptide-associated complex protein [Translation, ribosomal structure and biogenesis]
